microRNA set: negative regulation of apoptotic process in bone marrow cell (GO:0071866)
Species: Rattus norvegicus
Database: miEAA, GO Annotations indirect mature

microRNAs (1):
rno-miR-1-3p
